Organism: Mus musculus (genes given as human orthologs)
Source: Harmonizome dataset Allen Brain Atlas Adult Mouse Brain Tissue Gene Expression Profiles
Set type: tissue
Association: gene-tissue associations by differential expression of gene across tissues
Measurement: gene expression by in situ hybridization

High expression (849):
ARL6IP5, RHPN2, OIP5, GASK1B, OR52H1, MFAP5, SPRYD7, ERCC6L2, HOXD12, GPA33, HOXC12, MRGPRX4, CLDN23, ATXN2, LRRC26, TAF1A, OR1S1, ULBP1, POP1, MSRB1, MYL2, FOXA3, SELENOW, PLEKHA4, QTMAN,
SAFB, PCDHB4, KRT77, GDF6, KRT12, SYTL2, FADD, BRSK2, KCNK6, DPP8, SPAG5, RFTN2, DHRS7C, RNF214, CILK1, HPGD, DDX19A, SH3BP2, SEPTIN1, ZNF382, MLIP, TMEM14A, CD207, DLG1, ADAM20,
DIAPH3, SMTNL1, ANKRD22, TSGA10IP, C2orf80, CPLANE2, OR10S1, DMTN, ADRB1, DNAJB5, PACSIN1, LMTK2, RAPGEF1, HHIPL1, MTFR1L, STARD8, TET3, UPF3A, ANK3, TAS2R16, USP44, EIF4EBP1, JSRP1, RPAP3, CLBA1,
CHRM3, HOXD13, BLVRB, CACNG2, PREX1, MDH1, CAMTA2, DYNLT5, SLC46A1, FPGT, NME7, WHR1, STEEP1, EGLN1, DHPS, PPP1R37, SORL1, DACT2, RAB17, MYLK3, ACAD10, TMEM215, NOP2, NCF2, ZNF180,
GSC2, EIF4A1, FOXO3, TMEM132D, PGK2, NOC4L, TTLL11, PANK1, ZBTB45, PRRG3, ZNF471, NLN, RBSN, KATNAL1, OR10J5, NECTIN3, HPS6, S1PR4, VPS50, ASF1A, TAF5L, DPPA2, TSNAX, BANP, VIP,
LRRC57, FBXO22, GIMAP6, SPATS2L, RGS4, SEMA3G, CEBPD, CLEC18B, BRSK1, KLHDC1, HECW2, PIN1, TBC1D30, CCDC9, EIF2AK2, CUEDC1, JDP2, OPN1SW, ARFGEF3, ZNF22, UBTF, NTN4, EPB41L2, SLC25A53, PROCR,
OR13C8, TAPT1, ACVR1C, MAD2L2, DHX16, HOXC9, C11orf68, OBP2B, LDHA, EXT2, ACIN1, POLI, VTI1A, OPCML, NAPA, ACAP1, CCIN, HMX2, PDE8B, R3HDM2, ZDHHC8, LSM6, KDM2A, RASSF3, TLX3,
UBE2G1, ABCD2, PDSS1, R3HDM1, RAPH1, CCAR2, ZNF281, TBC1D20, EPOP, UNC50, ANXA11, KIFBP, PRICKLE2, RBM5, AMMECR1L, KCNB1, NDUFAF3, FMR1, GNRHR, GIPC1, LOC101928761, STX1A, CRYBB1, KPNA6, AKR1C4,
CATSPERZ, MAN1A2, LTB, XAB2, MAST3, PPM1L, DCTN6, NSD1, IRX6, PDZRN3, UTP25, BRIP1, POLR3H, TMEM42, ART3, GAPVD1, TICAM2, SNRPD3, HPGDS, NMD3, NCAPG, ZBED3, CCDC198, NETO2, CDH19,
CLDN19, SLC4A11, VMP1, KIAA1549L, ATF7IP2, ZFAND3, OLFM2, KCNH3, PRICKLE1, POMGNT1, TOE1, FSTL4, ARNT, CCDC92, SPIN4, AP4S1, CLEC4F, SPRED1, LCA5L, ABL1, MAPK4, TTC23, GRK4, ZPBP, MRPS17,
SKAP2, ARIH2, EID2, ANGEL1, TREML2, RGMB, MAGI3, LIMD2, CTU1, WDR83, DDX46, COMMD3, SHROOM2, PPME1, SUSD4, RFLNB, ZCWPW2, WDR62, JAGN1, NUDT17, RORB, LY6E, IGFN1, TRIM54, IGFBP6,
MRPS18C, SINHCAF, SPTAN1, DEF6, NOTCH1, SLC50A1, KRT35, RGR, ORC6, LZIC, WNT9A, TPR, BMP1, GSG1L, ENC1, ANXA10, DNASE1L2, TIMMDC1, GBA2, SEC13, TNRC18, ORMDL2, GK, PLD4, ARCN1,
CDK9, TMEM86A, NMT1, MED22, OR13D1, TNFRSF18, NOL4, DHH, WASF2, RAB6A, WNT10A, DSN1, UTS2R, RPF2, MPHOSPH6, GATAD2B, ZNF76, MIB1, TMPRSS11E, VPS37D, BOLA1, TRUB2, RANBP9, GCA, FBXO41,
LACTB2, ZDHHC16, ARHGAP45, PGBD5, NR4A1, ACYP1, BSN, MED14, ZGPAT, METTL25B, GML, CFAP91, RBBP4, CCDC166, IL17RA, GPR34, SETD2, TRIM27, ABHD14A, ROBO3, SDR42E1, CCNT1, RILPL2, IRF2, ADAD1,
TIPE2, FST, NMRK2, CCND1, MIMS2, TSEN34, PITPNM2, FZD3, RPP25, CA5A, RBP2, FOXC1, CLRN1, MAP9, MRGPRX1, TRA2A, BRINP1, KCNN4, PDK1, VPS8, APBA3, USP7, LIN54, ELP4, VPS26C,
B3GNT7, PADI3, MELK, FGA, ATOH8, PAK5, MPIG6B, SRSF11, PDP1, RLF, GPR132, TTC7A, CDK19, CDH12, ACSS1, AGXT, RNASEH1, GBP4, KLHL28, ZNF282, LRRC4C, RANBP3, STAP1, PLA2G2E, SPAG9,
ASB1, STARD3, NQO1, IFT70B, SYN1, COQ9, CACNG3, IL12B, MRPL53, EIF3C, RETREG2, CPS1, CNEP1R1, DCLK1, ARPP19, SRSF6, PCDHA6, B9D2, LOC100129924, GLT8D2, RARRES1, RDM1, GABRA1, RFC5, RASGEF1B,
REN, NUDT3, MAP4K1, NOB1, ATG9A, MBOAT2, TSPAN11, KCNS2, ALDH3A2, BMF, HKDC1, APOBEC4, OCSTAMP, CCDC154, OSGEP, RPS6KA3, PGAP3, ABCB6, ACSM2A, SLC13A1, IL13, KRIT1, MLPH, RASAL2, IRGQ,
SLC46A3, RALY, DCAF5, BORCS6, PSMB3, CDCA3, WDR45B, ARHGAP30, SQOR, TERB1, OLFM1, SMARCC1, SERBP1, ARHGEF25, ID2, PIGW, C7orf25, EFNA5, IL18, HCFC2, TNFRSF11A, C5orf34, RPL27, CHMP4C, MNX1,
POLR2G, SETD3, ARHGAP15, PIR, CAMSAP2, AFAP1L1, MRPL36, VSIG10, SRPK2, C8orf74, MICAL1, VGLL4, DUSP18, ZMYND8, CDC27, BRD7, TFAM, EGR2, GLIPR1L2, INPP5D, KLF14, IMP3, CYB5D1, DDX42, FGF8,
SLC26A9, WASHC5, CHMP7, RAB11B, KLK5, NUDT16L1, MEI4, BHLHE23, KCNQ5, CCNG2, UBE2B, TTI2, ADAT1, CDC26, SLAMF6, SPIRE1, DEUP1, NAGPA, AFG2A, PTK2, ZNF771, ITGB3, ACSM5, LARGE1, ERAS,
CACNB3, DLGAP3, ZNF507, MTPN, SNX2, DENND5B, IMMP2L, NDUFS4, ADTRP, CKMT2, SLC30A2, AGAP2, GPR158, GCAT, ARNT2, CSRNP3, SDHC, STIM2, FLOT1, TRIM65, RASL11B, CSTF1, MMGT1, MRAS, NLRP4,
DNAL1, STK38, GOLGA7B, CRACR2B, SLC30A3, PDXP, SNX12, INTS15, CYRIB, CD200R1L, PITX3, SYT1, IL23A, SCMH1, HACD2, BRWD3, ELAPOR1, DMRT2, FRMD6, MPRIP, SIDT1, SNTG1, CCL21, TSPAN14, IL12A,
C10orf90, FBXO11, CYP39A1, ACSM3, EXD2, RBM7, PAK6, TTC8, SULT1C2, IPO7, FBXW7, ABRACL, COG4, NEIL3, PAK1, G2E3, FSCN1, SLC9A9, ASIC2, ZC3H3, LGALSL, CYP46A1, GIT1, NAA20, PGS1,
NECTIN2, PIGA, WDR82, PGBDF, CYP2C8, LAMP5, PDCD10, LARP4B, HABP2, FKBP15, THADA, PRR3, MOS, UPB1, KIAA0319, PTPN5, DENND1C, DYM, ZNF606, UNC45A, LZTS3, TLNRD1, C1orf52, UCP1, BTBD10,
MYOM3, SLC39A10, HMGCL, TBXA2R, EPHX4, CCDC18, MRPS34, CDK17, MED25, DCPS, CHMP6, SRPX2, RRAGD, SLC39A8, HSF1, TBC1D10A, MIDN, LNPK, HERC3, GATAD2A, ACER1, GABRG2, FCSK, LASP1, PARP6,
ST3GAL5, RAI1, GGT6, DTX2, CACNA2D1, UBTD2, KLHL41, TLCD3A, H1-3, FAM133B, FXYD4, OSBPL11, SOX18, PER1, PSMB8, ZC4H2, PKNOX2, TOMM40, DCTPP1, SLC9A5, LRWD1, EPOR, CD34, ZC3H10, ATAD1,
NCBP1, FAM171A1, CNTF, CAMK2A, TMEM138, UBL4A, PRAG1, ARL16, SERP2, HPCA, COL19A1, FHIT, H2BC7, DPP3, MRPL48, RNF114, RXYLT1, UNC13A, POU3F2, DNASE1L1, ATG4C, CCL20, TADA1, NCKAP1L, SEC61A1,
IGFBP1, YIPF4, PIP5K1C, LRATD1, DHRS7B, CBFA2T2, APIP, ELOA, F2RL1, IL17A, NEU1, PAIP1, IGFBP4, COMMD4, SHISA5, ING2, NUDT12, BRF1, LIPG, BCL9, RAB1A, GFRAL, DCBLD2, IBSP, SEC14L1,
TRAPPC11, MRPL33, SLC2A8, CA4, CD8A, ATG13, DAPK2, E2F8, VOPP1, SLC41A2, LPIN3, SCGB1A1, MAGI2, PIM1, ROR1, GLCCI1, SMAD3, MDM4, TSPAN5, MANSC4, ZSCAN5B, BTBD8, HMGCR, CD72, PTRH1,
TMEM151A, PGGT1B, GNAZ, ARHGAP9, MAFB, ACTRT3, DNAJC28, PPP3CA, SLC23A1, FANCI, ANPEP, ASGR2, EYA4, URB1, USP30, TMED6, HSF2, EIF4A2, ST6GALNAC6, TAF2, MFAP4, ZNF416, NGEF, MINDY3, WWC2,
YKT6, CCDC22, FBXL20, GAL3ST1, KHNYN, PPIA, SLC11A1, NT5C, HR, DHX38, EGR3, U2AF2, TNNC1, HEATR3, FNTB, OXSM, MRPS16, ITPA, PRKAG1, CHCHD5, C3orf70, KIF20A, CD6, WDR5, TTBK1,
KRT36, CLIC1, LGI1, SELENOK, DYNC2I1, MYO1B, CYP4F2, SHANK2, NEK6, JAK2, CALB1, RAB33A, ARFGAP3, SPP2, FAM110D, CA11, LECT2, DUSP6, PLXNA2, TRIM31, CALHM6, CAMKK1, CEBPE, MBD1, MAN1C1,
MUC6, SH3RF3, SEPTIN6, THNSL2, GUCY1A1, LSR, GPATCH8, LINGO2, PHKA2, NHERF4, DCTN5, BRF2, CFAP276, CASZ1, FBXL14, FBXW11, FAAH, SPG21, CPXCR1, ACTR1B, FOXN4, CHRM1, ZDHHC24, URI1

Low expression (730):
CLDND2, CYP2E1, CLHC1, ABCA12, ANKRD29, CABP2, GNG11, PGAP1, OR10A2, CHRNB1, KDELR2, FCGRT, DDX3Y, ME1, ZBTB20, GNPDA2, RCBTB2, YTHDF2, SSBP1, CARHSP1, TANC1, RINL, PEX14, VSTM4, FIGNL1,
VPS4A, FBXL21P, ZNF618, ATP6AP2, PCDHB1, PDXK, GPR62, RAB34, RPL28, FADS1, C1QL2, PLAC8, HOPX, GALNT1, SLC22A2, ATF3, CDK18, ENTPD2, SCAND1, CA13, IGDCC4, BPIFA1, ADCY5, GEMIN4, SRPRA,
FFAR2, AMDHD2, NCAM1, HLA-DQA1, LY6G5B, AQP7, IL1B, HS6ST2, MEP1B, ARL2, TULP4, CTSV, DRD5, CMTM5, CASP8AP2, NACA, QKI, ODAPH, FGFR1, MACROD1, DLGAP4, ELMO1, VPS35L, UBN2, AKR1D1,
VSX2, TGFB2, ZNF296, NFYC, GALNT17, CCT4, GMPS, SUV39H2, C4orf51, MITF, WDR1, ELMO3, EMC9, CLEC1A, CAPS2, SLC22A24, TXNIP, CD44, LYPD3, SLAMF7, C19orf81, ABCA9, CCL19, SNX22, PDE1C,
PAK2, ZNF518A, JKAMP, GLUD1, ALDOC, GPN3, DLL1, SVOPL, KLK3, ARHGAP6, CCNH, MMRN2, KHK, TSPAN6, WSB1, FBXL13, ARID1A, HTR2C, SDC4, UBD, SERPINB1, NRROS, BTNL9, FZD8, A2M,
TCF7L2, KLKB1, LIMK2, G6PC1, RYR3, C1orf53, ATP11A, ACTBL2, TRAP1, CHIA, C16orf95, KCNH8, DPYSL3, SPOCK2, ATP2C2, SMS, NDRG1, PLA1A, EXOSC1, LRRC72, NTF3, ALKBH3, FASTK, RBM4, CDH16,
LGALS8, METTL21A, RFTN1, HEATR5B, GSX2, FBXW10, TIMP1, TMEM63A, ESPL1, AURKAIP1, ATP5F1A, SLC16A3, FAM174C, DYNC1I1, SLC13A3, USP53, MGMT, COL16A1, ICAM1, SHISAL1, CEP112, CCDC106, ABCG8, SLA, DNAH7,
MOK, GHDC, RPGRIP1L, GPRC5B, DISP1, SNX20, PI4K2B, P2RY14, ASB15, IGF2, CCDC6, CD55, CEP295, MTCL3, SEMA6D, ELOF1, SOS2, SHCBP1L, LRRC8A, DCN, PLEKHA3, ZFPM2, ZPR1, SOX11, GFRA1,
PHF6, ITGB2, INSIG1, BZW1, SALL3, GK2, ATP2B3, TINAG, POLR2M, LRSAM1, UBALD1, UNC45B, WSCD1, TMEM14C, TAS2R7, GCH1, IL13RA2, THSD7B, GYS1, RADIL, VTA1, DNAJC5G, KRT5, ERMP1, MATCAP1,
JUP, IL17RB, ABHD4, PCBP3, ABAT, TRAPPC5, GFAP, NDUFB4, ZMPSTE24, SNURF, DES, CHERP, FA2H, LRIG1, CA14, NCS1, GLB1L3, UFC1, NRSN2, COPB2, NRG4, AQP9, APEH, CANX, CISD2,
CHST2, AAMP, COPE, ARMC2, S100A16, SLC8B1, PHACTR2, GLRA2, PLEKHB2, ATP1A2, ARRDC3, TCEA3, CDS2, PRKN, TRPM2, RNF111, GRB10, RPN2, YWHAQ, RAF1, ERBB3, ADISSP, SCARB1, FRMD4B, EXOSC3,
KCTD19, WNT7B, SDAD1, DNAJC19, GPR137, HOXB13, EPHB1, CST7, MGRN1, CD300LG, HDAC11, GPR108, USO1, GSTP1, PPP2R2B, TAS2R10, AHCY, EML6, PIK3R3, NHLRC3, PPM1D, MOGAT1, MAPKAP1, SLC36A4, SCAPER,
RCN2, SNAP91, ZNF205, SLC16A10, GALK1, MIMS1, PRR18, AURKB, SFN, PRSS37, MOG, NDUFB8, ZFYVE21, ERP27, RASGRP3, GOT2, TARS2, S100PBP, RAP1GAP, SEMA4D, GSDME, PLD2, SLC38A1, GNL3L, VPS16,
BCS1L, MAG, CLCN3, ODAD1, MKNK1, SELENOV, WWTR1, PAIP2B, DBI, AUNIP, PMS1, ARL6IP1, DCAF10, PPP1R13B, SEMA6A, RNASET2, PRR5L, CDC42BPG, SH3BGRL, TM7SF3, EDIL3, COL24A1, FASTKD2, SLC4A8, MAGED2,
MMD2, NPC1, TRADD, MAGEB1, PHKB, FSTL1, SERINC3, NBR1, HTR4, TP53BP2, ABCB11, POLR3E, EIF3A, VDAC3, MTSS1, VPS35, PUF60, C1D, CTNNB1, MYLK, CYP27A1, FOXA1, PTPMT1, FBXL4, HNRNPH3,
ISOC1, TNFRSF21, RNF151, DNAJC17, CLN3, GDF15, TOP1MT, UCKL1, PCSK6, HMGA1, FAIM2, UBE2L3, GTF2IRD1, KIF2A, ITSN1, CAPN13, GDPD5, ENOX2, IL5RA, CDH2, AARSD1, KCTD9, ATOX1, RFK, SLC34A1,
NR3C2, SLC26A11, IP6K2, RPL17, GTF3C1, RND3, CFAP161, LPAR1, PRKAR2A, MAP2K3, DKK4, TTC1, GPR37, RASSF2, SLCO1A2, MARS1, EIF3K, NUDT21, NICN1, PRIM1, CCDC77, KIAA0930, GPR156, CAPZA3, RNF223,
PDGFRB, SEMA3D, ATP13A5, CA2, STK32A, MC4R, MTRFR, PIGP, CNN3, LSM12, SLC45A2, ZHX3, PACS2, SORBS3, CD99L2, LBX1, NIT2, DLK1, NUP98, FLNA, HP1BP3, FLYWCH1, DIS3L, PCF11, ISLR2,
CDH24, CHCHD10, TMEM184B, ARHGEF10, CELF4, CD81, NDUFS3, PALB2, CFDP1, VIT, ATP10B, CD164, HARS1, DCLK2, PLPP5, TUBA3E, LRP11, UTP6, SLC6A4, ABCB10, SLC17A6, SGPP1, GFUS, PTDSS2, ACY3,
SLC25A22, FOXA2, ELOVL6, NDRG2, RER1, SEBOX, ERCC4, MTHFD2L, NTNG1, TMOD3, ADCYAP1R1, NGDN, PKIA, CFAP418, NDUFV1, VAT1L, SPMIP3, ATP6V0B, CDKL4, BANF1, TMEM205, HOXA4, GLTP, DOP1A, IKZF1,
CASS4, DRD2, WNT8A, CNIH2, P2RY2, BTBD16, ZDHHC4, ETNK1, INPP4B, PCP4, TSPAN33, RPL4, SLC33A1, PLEKHN1, GPR161, CMTM8, BRCA1, CHID1, DAP, GDAP2, CMBL, SLC6A11, UBE2V2, CNN1, ADPRH,
EVI2A, LVRN, PLK3, EXD1, DRG1, PJA1, SERPINH1, BLCAP, SC5D, TTC9C, RET, INCENP, CDK5RAP1, HINFP, KLHL25, ALDH3B1, MYO15A, LCOR, TRHR, BAZ2A, ZNG1A, PROSER1, ENTREP1, DNAJC9, STX18,
TRPV4, STAT3, EPS15L1, ZUP1, SLFN5, ITPK1, ECH1, LOC730159, TMEM163, FAM120A, TSPO2, KLF3, TEK, SHD, TMX1, NEDD9, PRKAR1A, BPI, GPATCH11, CRB1, TMEM247, USP39, DLX2, TUBE1, OSMR,
LATS1, TLR7, ADCY3, NUP37, ERLIN2, MBP, MSMO1, GPHN, CRTC3, GOLIM4, ZBTB41, ASF1B, GATA1, ACSL5, MAPK3, AMPD3, B4GALT4, CD300LB, COMMD1, TPPP3, LY6G5C, ADAMTS5, CXCL10, GJB1, OR4M1,
PIAS2, PYGB, NOTCH3, BLTP1, GPT, COTL1, ABCA7, RFX7, IDNK, UMPS, ENPP4, OS9, SPTY2D1, TIMCC, PBX3, TBKBP1, DHX35, ACHE, CIMAP1D, GAL, DCK, CFAP65, EPB41L4A, STEAP3, BCAT1,
ARL2BP, ERP29, CLDN11, BUB1B, CRYGS, ADAMTS16, C20orf173, SLAIN2, GNS, TRIM6, PRMT2, XBP1, MAP3K1, TIMP3, OLIG1, TKT, EPS15, NRSN1, SPO11, STARD5, HGH1, TMEM207, NR1H4, AQP4, SLCO3A1,
CHD6, EPCIP, CDC25C, NUBPL, HAT1, SLC35G2, GARS1, PNN, ABCD3, SLC8A3, INPP5B, SLC35F2, SMIM14, STX16, PHGDH, P2RY10, SLC5A3, TUBB3, MMACHC, TMEM150C, MASP2, RPL23, DNHD1, LMAN2L, MEOX2,
TNK1, CRTAP, CBX5, RNF34, HSF2BP, USP11, RYR2, GRIK1, ELMOD3, SLC22A4, DENND5A, KCNJ13, RPL15, SIGIRR, CDC73, PTPN13, SPRR1A, MCM8, AAAS, SLC25A3, CCL17, LIMA1, MARCHF8, MID2, CSDE1,
CRYAB, ABHD5, CHORDC1, ATOH1, AGAP3, PCMTD1, TMEM106C, MVK, PLP1, KCND1, CLCN6, TMEM94, TP53, MIF, NKAIN4, HAGHL, PCDH17, SLC6A9, DNAJC18, CYP2J2, SLC16A9, CISD1, WTIP, ARMC6, C2CD2,
SEC61G, ARHGAP36, HDGF, GLO1, HSDL1

Set: Primary somatosensory area, trunk, layer 4
